# pantothenate kinase-associated neurodegeneration

Organism: Homo sapiens
Source: Alliance of Genome Resources disease annotations
Evidence codes: IAGP association of genotype and phenotype; IEA electronic annotation; IEP expression pattern

A neurodegeneration with brain iron accumulation that has material basis in autosomal recessive inheritance of mutation in the PANK2 gene on chromosome 20p13.

Associated genes (7):
- PANK4 (pantothenate kinase 4 (inactive)): implicated via orthology, IEA based on CAB1 (Sce)
- PANK2 (pantothenate kinase 2): implicated, IAGP | implicated via orthology, IEA based on CAB1 (Sce), Pank2 (Mmu), fbl (Dme), pank2 (Dre)
- SNCA (synuclein alpha): marker, IEP PMID:10934140
- SNCB (synuclein beta): marker, IEP PMID:10934140
- PANK3 (pantothenate kinase 3): implicated via orthology, IEA based on CAB1 (Sce), fbl (Dme)
- SNCG (synuclein gamma): marker, IEP PMID:10934140
- PANK1 (pantothenate kinase 1): implicated via orthology, IEA based on CAB1 (Sce), fbl (Dme)

Identifier: DOID:3981
Synonyms: brain iron accumulation type I syndrome; Hallervorden Spatz disease; Hallervorden Spatz syndrome; Harp Syndrome; Hypoprebetalipoproteinemia, Acanthocytosis, Retinitis Pigmentosa, and Pallidal Degeneration; juvenile-onset neuroaxonal dystrophies
Parent terms: is a autosomal recessive disease; is a neurodegeneration with brain iron accumulation; is a movement disease; is a basal ganglia disease; is a Nervous System Heredodegenerative Disorders
